# negative regulation of chromosome condensation

Organism: Homo sapiens
Source: Gene Ontology annotations
Aspect: biological process
Evidence codes: IDA direct assay

Any process that stops, prevents or reduces the frequency, rate or extent of chromosome condensation.

Genes annotated directly (2):
- EP300 (EP300 lysine acetyltransferase): involved in, IDA PMID:40240600
- CTPS1 (CTP synthase 1): involved in, IDA PMID:40240600

Further genes annotated to more specific terms (2):
BAZ1B, SMARCA5

Identifier: GO:1902340
Synonyms: down regulation of chromosome condensation; down regulation of eukaryotic chromosome condensation; down regulation of nuclear chromosome condensation; down-regulation of chromosome condensation; down-regulation of eukaryotic chromosome condensation; down-regulation of nuclear chromosome condensation
Parent terms: is a regulation of chromosome condensation; is a negative regulation of chromosome organization
Regulates: negatively regulates chromosome condensation
Child terms with annotated genes: negative regulation of mitotic chromosome condensation (2)
